Transcription factor: RBM39 (RNA binding motif protein 39)
Organism: Homo sapiens
Source: TFLink, small- and large-scale evidence (part 1 of 2)

Targets (4161):
TMEM144, CCDC71, CCDC39, TEC, VILL, SLC27A5, FOXJ1, PLEKHG1, FBXL14, NAA15, ARSK, CFAP418, HOXA4, PAAT, ADCY7, EIF2B3, C15orf61, EPHX2, FAM47E, LUC7L3, LTBP1, ECHDC2, ADGRA3, MANSC1, CHST12,
TMCO1, CCDC28A-AS1, ATG13, WNT9B, FGF22, DARS2, ATMIN, ALKBH7, ALG14, CHURC1-FNTB, LSM7, RCAN3, ETFBKMT, CERT1, RPL28, SPTY2D1, USP40, OSGEPL1, ZNF790, ZFPM2, RPS5, STAU2, ANAPC11, COPRS, MAN2A2,
STAU1, SERPINB6, HEY1, GPR37L1, SEPTIN10, TMEM181, PGM3, CRKL, NIPSNAP2, TOR1B, PPP2R1B, GPR158, H2AC11, CLPB, CAB39, PMEL, RNLS, HOOK1, BMS1, SLC38A6, UROS, MANEAL, ARL2-SNX15, TST, LARGE1,
CBLN2, FAM114A2, GCC2, STARD6, LCMT1, OCC1, IGDCC3, CXCL12, THAP1, RPL18A, TMEM170B, CFL1, KATNBL1, SLC35D2, DKK1, MED7, SHLD3, VPS41, C1GALT1C1L, EPHA3, EIF4EBP3, BLM, MED19, MAP3K4, HNRNPAB,
SLC39A9, GFOD2, SMIM29, CFLAR, GMEB2, POLR2G, LRRC37B, ZDHHC11, CCDC102B, TUBB8, ZYG11B, LAMP1, RETREG3, NOSIP, SNX30, LEPR, ATG14, HTR5A, ABHD10, STX5, RSPH1, PRICKLE4, RAB3IL1, MGA, NKIRAS1,
PTCH1, ATP5PO, ZNF780B, AHCYL1, RAPGEF2, RIC8B, RTL10, PDZRN3, ARMC6, VMA22, THBS1, BARHL1, MTHFD1L, LYPD5, KANSL1L, CCDC126, DERPC, SEPTIN1, TPI1, OSBPL2, PSD3, PHB2, ACAA2, NKAPD1, RANBP6,
ICMT, ACACA, ANO10, LGALS2, DNAJC13, CDK9, SETD3, MRPL39, RPS27, NOL3, NDUFA13, ETV2, VWA7, MLLT6, HACD2, DHDDS, LCA5L, DLG4, NDUFA3, GLUL, GNA12, ORC3, ARID2, RPL11, PELI1,
SRM, RBPJ, MED23, SLC6A13, GFI1B, ERH, POLD4, TMEM131, METTL4, U2AF1L4, CHD2, CCDC82, STEAP2, UHMK1, HSP90AA1, ANKMY2, MRPL53, COX7A2L, CDC25B, UBE2L3, NDUFB11, SNRPB, CORO7-PAM16, PTPRD, TKT,
AIMP1, MEF2B, LRRC8D, MRRF, CREB3L4, CDC42BPG, GATA4, MRPL51, TKFC, YOD1, FAM162A, CD274, HBE1, OXNAD1, STPG2, FNIP2, CCDC28A, FANCL, ZBTB8B, CLIC1, PGGT1B, EPM2A, DNAAF10, DCTN5, ANXA11,
KBTBD8, INTS3, CPLANE2, GCLM, MRPL35, YJU2, ALG10B, RPS14, CLCF1, NPAS1, SCAND3, DUS1L, RCL1, EHD2, TMEM200A, KCND3, AGBL3, ZC3H7A, DBR1, INPPL1, CYP2J2, EZH2, TMPRSS3, SDCCAG8, SEZ6,
COMMD6, BSCL2, SLC5A3, DOHH, TEP1, ZSCAN23, TVP23B, CDK12, GLT8D2, PIGN, YBX1, KLF15, FOXP4, EIF1, ETV3, PGBD2, VPS72, LCK, PAK4, LIN9, FOXK2, SHBG, DDHD1, COIL, TMTC2,
TTC4, MRPS15, NSUN3, GSPT1, NUF2, SOD2, MTERF1, OGA, HDAC1, TENT2, KAT2A, HDGF, RETSAT, DSN1, TBC1D19, CDCA4, RIBC1, SGMS2, FANCD2, TNS1, MIDN, ARL10, MTF1, STX7, RAD23A,
ASAH2B, CFAP57, LAIR1, NDUFA10, IVD, SMDT1, ZNF449, LYSMD1, QNG1, AP3S1, TMC4, CCT6B, PRDX1, CD59, PCBP1, WDR1, FRMD4A, ZNF211, H2BC17, NRN1L, PAFAH2, TWNK, SLC27A1, NRL, ESRRG,
NEK11, HID1, NUMA1, NEK10, ESR2, ATXN1L, HMMR, CENPL, NKD2, MORC3, LACTB, PLEKHM1, LAMC1, ARRDC3, HTR1E, PDZD9, KIF14, NFASC, NDUFS7, MIEN1, FBXO46, BMI1, CRYZL1, PRORP, NADK2,
TMEM94, NDUFB9, MCM8, IKZF4, FZD4, GNG5, ETS2, DHPS, GPR35, STOX1, THAP12, TLCD3B, RNF167, CCDC6, HROB, TRIM41, HCCS, ABLIM1, TIMM17A, MIGA1, TMEM91, BTG1, MXD4, C6orf89, COMMD1,
PPP1R37, LMBRD1, ROGDI, YME1L1, ANAPC5, POLR3GL, ANKRD13A, POLR3D, PPP1R21, BCKDHA, TLCD4, PRRG4, AHCTF1, FOXL1, KAT2B, ZSCAN9, RECK, ADNP, DMAC2, LAMP2, LMAN2L, CES2, PWWP2B, SNTB2, TRIM39,
PEX5, DDX51, RPS7, NFKBID, UBAP2L, MRPL21, POLR2A, COX5B, TSTD2, SCARB1, NFATC2, SH3BGR, CCDC77, NDUFB7, HCFC2, PPP1R9A, WDR75, RYBP, SLC8B1, PLSCR1, CCDC88B, RMDN2, SSRP1, LCP1, NOAZFP,
C2CD5, SMURF2, YKT6, POFUT1, SLC9A8, PMF1, ZNF433, KCTD16, PLCXD2, TBP, ARHGAP18, MLST8, MSX2, SPTB, MISP3, DYNLT1, HASPIN, SMARCC2, VTA1, H2BC13, ZMPSTE24, IGLV3-21, MTFMT, ZNF528, ESF1,
ILK, ATP13A4, RAE1, UNC5B, PSMG1, MAP3K15, LRR1, BCAT1, EIF3H, PSENEN, FBXW8, PIM1, SRP19, BCCIP, CLDN16, GSTA4, CWC27, SLC35F5, ABHD5, ZFPL1, BMERB1, ALDH4A1, NEDD4L, SYN3, NCOA7,
SULT1A1, FKBP7, CASP4, SNX1, NCBP2AS2, RACK1, HSPB9, ST6GALNAC6, CLEC16A, ZNF260, TMEM209, NUP43, MAP2K6, HTT, WASHC5, OXSM, CIRSR, TTPAL, CLASP1, FICD, YAE1, L3MBTL4, NAMPT, AP3M2, TGFBI,
MYO9B, NFKBIZ, PITX1, ELF3, USP8, ZNF721, MTCH2, ACTG1, SRSF5, FKBP14, SNRPF, SIN3A, C1orf216, KPNA1, NUDCD1, SGK2, SAC3D1, HRH3, SPAST, MED18, TFF3, CXXC1, OR51B5, SCYL2, RWDD1,
EEF1D, PARPBP, STX16-NPEPL1, NSUN6, HDGFL2, DRC7, KIAA1958, SPACA9, ZNF419, RAB9A, WARS2, BICD1, CFAP20, RPS27A, EXT1, SLX9, SLC25A51, RPS9, MASP2, ZWILCH, CDC6, TUBGCP6, LIG3, GATAD2A, GRM1,
AAR2, RMND5B, KATNB1, MVB12A, ZNF195, TEFM, C2CD2L, LRRC74B, ASTE1, KRTCAP2, LIMA1, RPL13, CHCT1, RPL10, MED14, PDE5A, SCO1, CTNNB1, WIPF1, ZZZ3, MCU, KCNK5, SLC2A8, CEP120, CCDC171,
SULT6B1, MIPOL1, POP4, NEURL4, RNF14, GBX1, RAD52, ADHFE1, FYN, EIF4ENIF1, PIEZO1, CD83, EXOSC5, TIMM29, PPFIA2, FERMT1, RPL19, RBM28, GOLGA3, NUDT17, RBM18, SSBP2, RPH3AL, RDH10, SYT7,
SRSF7, KCNK1, PHYH, WDR45, AP2S1, KCMF1, AURKAIP1, PVR, VOPP1, RAPGEF1, TEX14, ELP3, TRPV2, CPSF6, SPRY2, FAM241B, MGME1, TGM2, GHDC, RCC1L, HIF1AN, PSEN1, ZNF248, POLR3E, EBNA1BP2,
RNF185, ARPIN, STEAP1, MARCHF4, SPOCD1, CARMIL2, LEPROT, RPLP2, CEACAM7, TMEM64, TTC9C, DPH7, ELP4, MKNK1, MRPL22, METTL8, OIP5, TXNDC16, RFK, ERGIC3, BIRC3, GOLGA5, DCAF11, FBXL13, TNPO2,
ZNF184, BEND3, HSDL2, COPE, CHRNB1, HMGB1, MED8, AREL1, HLA-A, SUN2, HS1BP3, SUMO1, TRIM23, CAPZA1, TAF13, ZBTB20, CRTAP, TRIM69, TRGV1, USHBP1, MAST2, ACSS3, EMC3, FAM168A, SLC51A,
PPIG, DCTN6, PABPN1, MTRR, RNF7, NDUFS1, SNU13, SFXN1, ZNF263, CTSB, PGBD5, PDXK, RAP2C, OGT, STAT6, SECISBP2, ADARB1, AURKB, STK10, DPP9, SNX8, FAM185A, CAPRIN1, MTA3, ELOVL7,
HFM1, SLC38A11, BLOC1S2, PAFAH1B2, NOL7, MED20, PLEC, DNAI7, ASAP3, ZNF548, RIPOR3, MVK, CENPC, ARL1, PITRM1, PPP2R2A, MIGA2, HNRNPA2B1, CREG1, ZNF782, CCDC17, RNF181, PHF21A, OSGIN1, LTB4R2,
BCL2L13, LDLR, LDLRAP1, YWHAB, FBXL9P, SCCPDH, KDELR1, CLHC1, FBXL22, ATP8A1, TFEB, GNB2, YWHAQ, ALG10, PLXDC1, PPP2R5E, CRPPA, ARFIP2, SGSM2, FTSJ3, TMEM106A, KCTD3, TPRKB, NR4A2, NABP1,
TNRC18, ILF3, ARHGAP21, ZNF846, SNUPN, SUPT5H, GPR160, ST3GAL5, PUS3, RPS20, ECHDC1, RHBG, MIER1, ZNF217, ZDHHC13, HERC4, FAM107B, SHOX2, CBFB, PPM1D, MRPS14, SCFD1, LRMDA, NPDC1, CPN2,
MYC, B4GALT3, HSF4, CPT2, TTC12, MYO9A, MICB, TERF1, KDELR2, HNRNPL, MAPK3, SVOP, B4GALT7, ANKZF1, NUDT4, RBM12B, SEPTIN9, FIBP, THOC1, INTS10, RHOT2, LAMTOR5, MRPS22, DPH3, NFAT5,
FDXACB1, POLR2K, GLRA1, CDKN1B, TLDC2, ZNF615, AAMP, TMEM106C, COPS6, CUEDC1, B4GALT6, ZNF266, USP49, PBK, ZNF234, DNAAF9, PYCR2, SLC25A20, PGM2, SLC25A10, GPATCH2, SLC38A4, WASHC4, ZNF165, ARHGEF7,
MRPS6, DHX33, POLR3G, AP1G1, CHD8, ATP6V1G2, ARSI, STEAP1B, AKIRIN1, CLUL1, ATP6V0A1, EDEM1, RPL32, CKAP2L, SUV39H2, INPP1, PSCA, ERCC6L2, KPNA5, FPGS, NAXE, MOSPD1, SLC25A27, OBSL1, MARCHF6,
SCP2, NDRG2, BAP18, GK5, FGD4, NME1, DIS3L, AMBRA1, VRTN, HSPA6, EHHADH, GVQW3, BPGM, KLHL8, AHSA2P, ILF2, USP36, S100A2, RNF141, THADA, CCDC163, NCEH1, HSPA1A, H4C1, ZNF397,
ASCC3, ARL13B, ASGR1, ADGRL1, BFSP1, TUBA1B, RIN1, NMT1, LMTK1, STMN3, HSPB1, GSTCD, BACH1, SCNN1B, VGF, CKLF-CMTM1, KMT2E, ZNF324B, NSUN4, TIMM10B, PLEKHA8, WDR46, RANBP2, ICAM4, SLC4A3,
TASP1, G6PD, TMEM248, ALG9, H1-2, SLC35B1, MRPL28, CISD3, AAAS, PRKAR1A, MIB2, SOWAHC, TACC3, ZFP30, PSMD3, R3HDM2, ZNF16, KCTD9, TOP6BL, KCNK12, SORD, AGA, KLF13, C3, VPS37A,
SRRM2, ZNF554, VGLL4, RIF1, SMUG1, DCTN1, FAM76A, MGAT1, ZDHHC14, TTC5, SRFBP1, MRPL1, COQ4, GLCCI1, BIN1, SERPINA1, BRIP1, MYH9, RPL22L1, ZNF619, TIMM10, PPM1A, ANKRD42, COMMD3-BMI1, FAM217B,
SKP1, ZNF623, MIX23, NBPF1, MANBAL, C22orf23, IDH1, RPL37A, SPIN2B, PARS2, EFHB, YWHAG, IL1R1, ACYP2, H3C1, PWP1, MRFAP1L1, AIF1L, TOP2A, PRRT2, SKIC2, ZNF770, NOL4, CDK5RAP3, DLX2,
USP16, COX16, APC2, PHF10, TNS2, CACNA2D4, C5orf24, PALS2, NHEJ1, TIGD5, RGS14, LRIG3, B2M, ACTMAP, RSPH14, DENR, TIA1, KAT5, ZCRB1, ADORA2A, IL12B, KDM4D, ATPAF1, ZNF596, PCDH9,
MRO, HSPA1B, SCAF4, MTX1, CENPW, AP1S1, STX8, BABAM1, RBM39, NPTX1, MCL1, ZNF784, PRKCE, PPP6R3, BYSL, TOPBP1, DNAJC19, PPIP5K2, AMN1, ZHX3, MIA3, BRF2, FAM91A1, ZNF629, MZF1,
TXNDC12, GMCL1, ACOT8, RPGRIP1, CHURC1, KLHDC10, VPS51, RNFT2, DDX18, SNX10, COMP, NFIA, NAE1, SIRPA, ZNF410, AP3D1, HEY2, SPC25, ZFYVE1, MRPL54, LZTS2, GTF2H2C, ZNF706, GLO1, PAQR3,
NCBP2, PCGF3, TMC5, SLC25A12, DYRK2, PCMTD2, TP53BP1, LGALSL, SPATA17, NADSYN1, HEATR6, PSMB5, CEP20, MAFK, VCL, MEIS2, MED1, WIPF2, MTG2, PIDD1, AIPL1, MPND, DHDH, TXN2, SPAG9,
AMN, BNIP1, DBT, MED22, TMEM105, PON3, METAP1D, YES1, PRCP, CWC22, MEAK7, GADD45A, PAFAH1B3, OLFM2, SNF8, EED, EFCAB12, LIME1, DUSP16, RPL31, TGFBR3, LARS2, SFXN4, IGLV1-51, OVCA2,
TMEM208, SAPCD2, RPAIN, KIAA0232, TMX2, AGBL5, CDCA7, PPFIBP1, UCHL3, FRAT1, ERC2, CCDC25, RSRC1, FANK1, ACLY, HEXB, CITED2, SARS1, FASTKD4, SYNGAP1, SZRD1, FCF1, LTBP3, CHST14, LRRC8C,
TAMM41, MAML3, LRRC40, ZNF426, ERI2, RSAD1, RFXANK, ARHGAP32, SLC9B1, EP400P1, DGAT1, UBXN2B, NDUFC2, AARS1, RBBP5, APEH, USP31, PCTP, PDZD2, ZCCHC14, SPECC1L, DDX60L, PRRG2, UFL1, IKZF2,
UBA1, C14orf93, PELI2, TTLL9, CEP44, MAPK6, LMBR1L, PLK3, DNPH1, HSPA5, ARMH1, TOMM40, FCGRT, ACTR3, C1QTNF1, PURB, CYB5R4, ERO1B, EIF6, WDR83, SP7, SPRED2, COX7C, CPNE8, VMP1,
INO80B, UTP4, PPFIA3, TEX2, TRPM4, FAM151B, DRC4, PAF1, P4HB, THEM4, VAPA, WDR18, CTSA, TGOLN2, EFHC1, TTI2, SLC19A1, RRAS2, DAGLB, AKAP19, SRRT, MBD2, ATXN10, CYP2E1, SEPTIN8,
PACSIN2, MTFR2, LEKR1, ROBO3, MROH6, DEPDC5, HNRNPC, RNF121, ADNP2, ZNF813, JRKL, CRIPT, RCAN1, DAB1, NBAS, C18orf54, BRD8, ARFGAP1, TMEM182, TMEM87B, PRDM1, MAP4K3, RPL9, CDKN1A, FGGY,
NUCB2, SIK2, FAM222B, KLHL23, RAB3GAP1, KIFAP3, SUPT20H, SLC2A4RG, PABPC4, TUFM, TDRKH, SESN1, CBX5, CFAP68, SERPINB8, ABCA2, TFIP11, PRELID3B, SLC25A53, IGF2R, RHEB, MCOLN1, PLEKHB1, MTREX, TSLIG3B,
EMC4, MAML2, SYDE1, CUL4B, OCRL, TNFAIP3, SVIP, PPP1R12C, RPL26L1, TUFT1, INO80C, COX15, SNRNP27, USP4, SARNP, UBAP1, CELSR3, H2AZ1, CIB2, SMCO4, HM13, PRMT2, RBSN, PRRC1, AQP7,
KIF15, GNS, RHOC, MYL5, CSTF1, ATF7-NPFF, ARID3B, TMEM42, POLI, ATP10D, MBLAC1, IFI35, KLHL22, RAB12, CCDC61, FBXW9, PIGL, NR6A1, TRIM33, CYSTM1, SRSF11, PUSL1, GABARAP, METTL3, WRNIP1,
QTMAN, ANAPC16, OCIAD1, ID2, ASTN2, KCNJ4, TXNIP, SH3D19, NET1, YY1AP1, LYPLAL1, TBCK, COPZ1, EDF1, PGRMC2, ERBB2, LSR, EYA1, SCNM1, ABHD17C, ANKRD23, KIAA1191, RASL10B, FMNL3, EPC1,
TRABD2B, ACSL3, IMPACT, ATG4A, POLD3, R3HCC1, TPK1, PARD3B, HGH1, C12orf57, HAT1, HNRNPF, GDF5, RPS29, TRMT2B, CDK19, NAGLU, WDSUB1, CMBL, FOXP1, ZNF888, LRRFIP1, DDX49, HPS5, NUDT1,
COPA, SLC35B3, CBX8, ODR4, NGLY1, AURKA, STPG1, ISOC1, FOXRED2, MAP3K2, TRIB1, PDZD11, CELF4, WDR38, NTAN1, MSL1, TMEM72, NIPAL3, RPL6, TMEM219, STK32C, CHMP3, IPPK, TTC39A, ZSCAN31,
PIPOX, IGKV6D-41, ARHGAP33, PTPA, SLC16A1, TMTC4, C11orf65, ATP5F1A, RPL24, HLA-C, FEM1A, ARL15, ATP13A2, SSH2, SMPD3, PUS1, DMD, C4orf33, PIP4P2, SGF29, MFAP3, H2AC12, RNF2, BIVM, CUL9,
CD300LG, LYST, RNF157, ALDOA, SGCB, E4F1, DLGAP4, PEX19, ZNF385A, TCFL5, PDP1, ZFP64, HAUS8, CRK, MTIF2, DPYD, UTP18, MSANTD2, AKR1A1, RAB5B, TSSK6, ZNRF1, STXBP4, SPRING, JUNB,
ANAPC4, HNRNPUL2-BSCL2, FUT8, VPS35L, H2AC4, ZNF76, SREK1IP1, DET1, BCAM, CNKSR1, CYB5R1, PSMB1, PCNX1, POFUT2, EPHX1, EFNA3, SAP18, HOOK3, UBE2L6, STXBP6, KCNB1, PI16, RPL37, CHSY1, TGDS,
ATAD3B, HNRNPLL, ATP6V1G1, ELMOD3, AGTRAP, MED9, EPM2AIP1, ZBTB14, RBM17, REL, CHP1, NPAS2, JPT1, SLC25A23, RALB, NUP42, PAWR, ACSF3, BCORL1, PALMD, MAT2A, ACTR5, SLC25A4, STX16, WDR74,
SLC30A4, RPS6, RBM22, DEPDC4, RFX5, ATP5PD, PAQR4, ASXL1, MED16, ODAD4, WHAMM, NCAPH, TBCE, NUFIP1, ARMCX5, PES1, MPIG6B, TBCCD1, SUCLA2, GLYCTK, MYO18A, TMSB4X, ARF6, ZNF276, KRT18,
TTC7A, ARMC10, KIF9, SPNS1, ZNF843, ARPIN-AP3S2, P4HA2, DPM1, TXNDC5, TUBG1, NPLOC4, MRPS10, ALDOC, CCNB2, SLC30A7, PARD6A, ZNF516, UHRF1, SERP1, NCBP1, RPS16, ZNF562, PSMD13, CDH24, HOXC5,
YIPF2, SEPTIN7, P2RX5, DFFA, NCSTN, SACM1L, CEP95, TMEM205, DCLRE1A, MORN5, MORF4L2, MTMR2, CACNG2, ELN, PAQR9, DPAGT1, NCOA5, FBXL4, RSRC2, WWP2, IKZF3, AIDA, RAB10, POGLUT1, CNOT8,
SYDE2, MRTFB, BOD1L1, ENTPD7, RIN2, TCP11L1, NUB1, ZFP37, CCDC68, NSRP1, LMLN, ALG8, KCTD2, CHMP6, ZNF33A, TDRD7, DCAF6, RNF166, SGTA, ZNF213, ABCD4, LRTOMT, ANO3, MRPL48, FKBP11,
TMEM223, PRPF38B, IFFO2, DCUN1D3, NEIL3, RPL36A-HNRNPH2, TBC1D14, PDE4A, REV3L, POFUT3, ZMYND8, NFE2L2, IFFO1, MRM2, PPP4R1, UTP11, RAB11FIP3, UNC45A, ARRDC2, PGBD4, MGST3, RARS2, CLNS1A, TAF2, KIF3B,
SAP30BP, CHEK2, XRCC1, ARX, ZNF564, SAMD8, PQBP1, DCTD, COMT, USP54, TSR2, TOP3B, SERAC1, SUCLG1, NDC80, TZMP1, GOLM2, COG1, TRIT1, SIK3, SUB1, EXOSC2, PRSS16, MFSD2B, GON4L,
PIP4K2B, TMEM86A, TMEM14A, LZTR1, VASP, DCP2, LIG4, SLC2A4, CLTCL1, FTCD, SARS2, RRS1, PEX6, CDKN2D, MEF2D, FBXO10, MDM4, RGS11, FMC1, GIGYF2, RNASE11, S100A11, MBD5, KCTD14, VARS1,
NHP2, TOM1L1, SSX2IP, KRT7, POC1A, SATB2, JRK, ZWINT, DGCR8, ETFDH, CALM1, RPLP1, GOPC, GSE1, TMEM243, TXNRD1, IMPA1, KCNIP3, USP38, GLG1, ZNF41, KCNH6, SIDT2, ZNHIT3, CDIPT,
TSR1, IKBKG, PNKD, FAM227B, ZNF680, SPTLC1, TRIM32, MAPRE1, CES3, HSD17B14, PPP1R42, MCMBP, PPIA, MAP3K9, IMPA2, PTS, RPS3, NPM3, C5orf63, ACVR1C, GNPTAB, EEF1AKMT4, SMIM20, SEC22B, SNN,
TRIM28, ORMDL3, SRBD1, CS, CLIP1, ZNF286A, SLC17A9, LRRC71, GALK2, HBG2, SLC16A6, ELOVL2, WDR11, NSMF, AGT, NTPCR, VAMP4, ICE2, SAP30, PRIMA1, PTK7, TFRC, KAZALD1, PRMT3, PDE12,
KIF11, HADHA, POR, MAP3K8, CFAP298, SLC13A3, WIPI1, PDK2, DDX47, DPM2, CCDC59, SLC25A36, GFM1, CDC42EP2, SLC43A1, KPNA7, KNTC1, PDE4C, DDX17, CPLX2, UBE4A, CELF3, UGCG, ADAMTS3, UBC,
SLC35E2B, ARL14EP, EDN1, ZNF484, MSTO1, CLASRP, GAS2, CYP39A1, CNST, LIAS, ENKD1, IPO11, SOD1, C19orf53, CAPRIN2, PTGR2, UBFD1, AKAP8L, ANKRD18A, PRPF18, KIF21A, APPL2, PRPSAP2, DAB2IP, ABT1,
RND1, RBPMS, SET, POU2F1, UBE2A, RMDN3, FJX1, TOR3A, YTHDF3, MYLIP, CAMKK1, RAB1B, NDUFA5, LENG8, CHTF8, NPR1, ABRAXAS1, CLSTN3, POLR1F, RPS6KA2, NCOA2, GSTO2, SCUBE3, FSCN1, NBN,
CSNK1G1, KDM4A, MPP3, MMUT, RPS10-NUDT3, NUP98, SNAI1, C1orf105, NPW, PDGFRB, UROD, BCL2L12, NUDCD2, TRIM25, COPS5, SDHAF2, RANBP9, KANSL1, AK9, NR2C1, EIF2AK2, FARSA, PRPF40B, ZNF580, ATG12,
REC8, ZNF432, RARS1, TLX2, C1QL4, RCBTB2, ATP5MJ, KARS1, ACADVL, BEX2, PLGRKT, BAIAP2, SAR1A, RAPH1, SULF2, EXOC2, TMEM272, FAM3B, MTURN, EPHA1, SALL2, VPS25, SERBP1, FBXO28, NRBP1,
MRPS11, DDX27, PRKRIP1, NOL8, MYO1C, RBM4B, ERC1, CYLD, VPS45, HES4, VPS9D1, HAVCR2, POLDIP3, GTF2I, ABAT, ZSCAN22, CCDC125, FBXL19, PECR, GPX2, ZDHHC6, USP20, DDX24, SPINT2, BCKDHB,
XRCC6, CCT4, CUL5, NIPBL, IGLV6-57, ITGB5, EEF1AKMT4-ECE2, MRPL44, DAZAP2, SLC44A4, GSDMA, CKAP5, STX6, ARHGEF2, MFSD1, COX10, CEP128, BAK1, NFE2, BPIFB2, AIP, ASGR2, MAPK8IP2, ATP6V1G2-DDX39B, URM1,
EPB41L2, SMYD5, EDRF1, TPX2, EPHB3, NCAPD2, TMEM201, C6orf52, IGLV3-32, TROAP, ATG16L2, RGS17, PER3, CNTD1, CBX4, RPL27A, PRR5, TRAPPC1, DCTN4, MRPS12, S100A16, NDUFB8, COMMD3, RNF19B, UBAC1,
PTTG1, ACAP3, LGR6, GATAD2B, TDP2, FRG1, SEPHS1, EI24, ISLR2, SOX6, TBC1D23, CUTC, LIMS1, RIOX1, DLG2, MTARC2, HMGB2, RNASE4, USP22, TINF2, AMACR, PIF1, TNRC6C, THUMPD2, NR2E1,
IBTK, AP1G2, PPP1R35, CRY2, PRAME, SNAP47, RCC1, PSMD5, OSBPL11, SMURF1, NDUFC2-KCTD14, PPP1R15A, CALM2, CFAP74, PATL2, IP6K2, PTRH2, NELFE, XRCC4, HPS1, FAM114A1, ZEB2, ARPC1A, HMGN1, ENY2,
ZNF621, SESN2, HBS1L, CHUK, ANP32E, AGBL2, EIF4EBP2, MSRB3, MEGF8, KDM8, PAK1, HEXD, ESAM, NUBPL, NXPE3, PLBD2, UBXN2A, RPL4, SS18L1, PGBD3, GOSR1, RNF44, YPEL5, OXR1, MTPAP,
GYG1, SYVN1, DESI2, RNF130, SNRPB2, ADAP2, GAD1, RETREG2, PPM1N, C20orf96, NXT2, AMT, FURIN, SLC39A11, SMAD7, GRN, CHIC2, ESPN, EMC7, AVPI1, TMA7, GPN3, PUM1, TTLL12, C1GALT1C1,
ZNF608, ATP6V1B2, SUPT4H1, CCDC97, FOXJ3, RPAP1, EPS8L3, SP140L, TPT1, ZC4H2, VPS36, GTF2H3, PYROXD2, TXNRD3, PPP3R1, NGDN, BRK1, CASP3, MCMDC2, TOMM5, PHOSPHO1, TLCD4-RWDD3, CCN2, DPY30, APOC3,
TMEM69, UXT, CDC42SE2, PITHD1, PALM2AKAP2, RBIS, DGKA, ABCC3, UBE2T, NFATC4, PPP6R1, DNAJB11, INTS6, DAAM1, ZNF222, OGFRL1, SMARCB1, CHMP2B, SRRM3, ITGA3, ZNF518A, GPC1, RELCH, SPIDR, ACO1,
TEX38, ZSCAN21, PSPH, HINT3, PALM, EEF1A1, ZNF423, ERCC1, COPS7A, NEURL2, PIGT, CCDC107, LUC7L2, VPS37C, TMEM9B, MOCS3, ZNF282, SNRPC, GREB1, ADH5, RALGAPA1, CEMIP2, USE1, SPAG4, AGPAT5
